Organism: Homo sapiens
Source: SMPDB, Enrichment Map gene sets

Genes (1):
rplS

Pathway: Tetracycline Action Pathway
Identifier: SMP0000294
